icosanoid transmembrane transporter activity
Sus scrofa, Gene Ontology annotations

Enables the transfer of icosanoids from one side of a membrane to the other.

Identifier: GO:0071714
Synonyms: eicosanoid transmembrane transporter activity
Parent terms: is a lipid transmembrane transporter activity
Child terms with annotated genes: prostaglandin transmembrane transporter activity (9)
Aspect: molecular function
Evidence codes: IEA electronic annotation

Genes annotated directly (1):
- ABCC3 (ATP binding cassette subfamily C member 3): enables, IEA

Further genes annotated to more specific terms (9):
SLC22A7, SLC22A11, SLCO4A1, SLCO3A1, SLC22A2, SLC22A6, SLCO2A1, SLC22A1, SLCO2B1
